3rd ventricle ependyma
Mus musculus, Alliance of Genome Resources curated wild-type expression

Identifier: EMAPA:35100
Parent terms: is a ventricle ependyma; part of 3rd ventricle
Aspect: anatomical structure

Genes expressed here (16):
- Dkk3 (dickkopf WNT signaling pathway inhibitor 3): (TS27, RNA in situ) PMID:15527894; (TS23, RNA in situ) PMID:15527894; 1 more
- Abca2 (ATP-binding cassette, sub-family A member 2): (TS28, immunohistochemistry) PMID:22860215
- Gas1 (growth arrest specific 1): (TS27, RNA in situ) PMID:11231094
- Crnde (colorectal neoplasia differentially expressed, non-protein coding): (TS28, knock-in reporter) PMID:26034286
- Vegfa (vascular endothelial growth factor A): (TS28, RNA in situ) PMID:1592003
- Sparc (secreted acidic cysteine rich glycoprotein): (TS27, immunohistochemistry) PMID:18366138
- Atxn3 (ataxin 3): (TS28, immunohistochemistry) PMID:15233999
- Lrp10 (low-density lipoprotein receptor-related protein 10): (TS28, RNA in situ) PMID:11123907
- Rnd3 (Rho family GTPase 3): (TS28, immunohistochemistry) PMID:23630292
- Tead1 (TEA domain family member 1): (TS28, immunohistochemistry) PMID:39557142
- Gpr50 (G-protein-coupled receptor 50): (TS28, immunohistochemistry) PMID:22860215
- Ntrk2 (neurotrophic tyrosine kinase, receptor, type 2): (TS28, RNA in situ) PMID:2171894
- Trim71 (tripartite motif-containing 71): (TS28, knock-in reporter) PMID:25883935
- Efna5 (ephrin A5): (TS26, immunohistochemistry) PMID:20738842; (TS24, immunohistochemistry) PMID:20738842; 1 more
- Foxj1 (forkhead box J1): (TS28, immunohistochemistry) PMID:39557142
- Dmrta2 (doublesex and mab-3 related transcription factor like family A2): (TS26, RNA in situ) PMID:41630050; (TS28, RNA in situ) PMID:41630050
